iModulon: GlpR iModulon
Species: Vibrio natriegens ATCC 14048
Database: iModulonDB, dataset precise104
Function: Glycerol utilization
Category: Carbon source utilization
Method: independent component analysis of an RNA expression compendium
Expression variance explained: 0.50%

Member genes:
- glpD (PN96_RS01970): glycerol-3-phosphate dehydrogenase [Energy production and conversion]
- glpK (PN96_RS01980): glycerol kinase GlpK [Nucleotide transport and metabolism]
- PN96_RS01985: aquaporin [Intracellular trafficking, secretion, and vesicular transport]
- glpT (PN96_RS01990): glycerol-3-phosphate transporter [Carbohydrate transport and metabolism]
- PN96_RS10995: carbon starvation protein A [Signal transduction mechanisms]
